Set: TAF1 (part 3 of 4)
Species: Homo sapiens
Database: Harmonizome dataset ENCODE Transcription Factor Targets
Description: TAF1 RNA polymerase II, TATA box binding protein (TBP)-associated factor, 250kDa. Initiation of transcription by RNA polymerase II requires the activities of more than 70 polypeptides. The protein that coordinates these activities is the basal transcription factor TFIID, which binds to the core promoter to position the polymerase properly, serves as the scaffold for assembly of the remainder of the transcription complex, and acts as a channel for regulatory signals. TFIID is composed of the TATA-binding protein (TBP) and a group of evolutionarily conserved proteins known as TBP-associated factors or TAFs. TAFs may participate in basal transcription, serve as coactivators, function in promoter recognition or modify general transcription factors (GTFs) to facilitate complex assembly and transcription initiation. This gene encodes the largest subunit of TFIID. This subunit binds to core promoter sequences encompassing the transcription start site. It also binds to activators and other transcriptional regulators, and these interactions affect the rate of transcription initiation. This subunit contains two independent protein kinase domains at the N- and C-terminals, but also possesses acetyltransferase activity and can act as a ubiquitin-activating/conjugating enzyme. Mutations in this gene result in Dystonia 3, torsion, X-linked, a dystonia-parkinsonism disorder. Alternative splicing of this gene results in multiple transcript variants. This gene is part of a complex transcription unit (TAF1/DYT3), wherein some transcript variants share exons with TAF1 as well as additional downstream DYT3 exons. [provided by RefSeq, Oct 2013] (NCBI Entrez Gene Database, 6872)
Link: http://www.ncbi.nlm.nih.gov/gene/6872
Set type: transcription factor
Association: target gene-transcription factor associations by binding of transcription factor near transcription start site of gene
Measurement: transcription factor DNA-binding by ChIP-seq

Genes, continued:
PPP2CB, CHST1, BECN1, MRGBP, DSCAM-AS1, LOC100630918, FAM20C, LOC643387, NPM2, METTL21A, GFI1B, HEXIM2, RILPL1, ATXN2L, OST4, FAN1, RAC3, PPIF, APMAP, LHFPL4, BIRC5, PSMB8, COL9A2, KAT6B, ADAMTS5,
PLEKHA4, C1QL4, CUX1, FLJ37035, NFYC, ADAM3A, AGBL3, PIGF, ARRB2, PLEC, PAK6-AS1, PTPN12, METTL15, ASCC3, DTNBP1, BMS1, H2AC16, DHX8, NSUN3, CCNG1, NFATC2IP, GOLGA1, OSBPL9, DDX49, HERPUD1,
HLF, JAGN1, PBXIP1, POLH, RNASEH2A, EDC4, CD40, FBXO4, MIR4645, CLECL1, AUP1, NPAS4, CFAP65, KLF3, MS4A1, ENAH, OAZ2, AHSA1, ALOX15P1, GAB1, BRIX1, FFAR2, ASS1, FBXO24, IL12RB2,
PXDN, FLNC, LTV1, HMGA1, LOC113230, ACVR2B, BST2, RAB5C, RBBP8NL, ERGIC3, FAM181B, PSMB2, IFT57, NDUFC1, C1orf54, KIAA0319L, EIF2D, COL4A3, CDKN2A, PLEKHA2, AGPAT2, HCG25, CRLS1, IGFBPL1, RBIS,
DUSP19, FBXO16, CACNG6, GMPR2, ITGB1BP1, FBXL13, HIRIP3, H2AC11, PAG1, MIR718, NIN, PUS10, CFAP70, LINC02875, EI24, MTRES1, LOC100132741, FAAP100, PHLDA2, LRG1, PUS7L, MRPS14, AEBP2, LRCH3, CTTNBP2NL,
PACRGL, F11R, AMDHD1, PRPF38A, BAP1, MKRN3, NPHP4, BASP1-AS1, IL1A, EGR1, DNAJC8, LOC643542, ERMP1, CLCF1, BCAR3, CEP70, MIR365A, ORC3, MSRA, KCNIP2, MIR3202-1, CTH, MAPKAPK3, GTF2F2, KCNG1,
IL17B, ATXN7L3, CPT1C, ARIH2, LONRF2, CRPPA, NGLY1, HGSNAT, EXD1, ANKH, CLASP2, DESI2, PPP1R2B, ARFGAP1, MIR1181, PXN, LGMN, CYFIP2, DAPP1, GPR153, H3C12, ACOT12, NICOL1, LPCAT3, EXOSC7,
LIPA, C9orf163, CDH24, CHRNA3, NFASC, MIR639, ISLR2, HMMR, GARNL3, FRG1BP, PLEKHH2, H2BC7, PSMA4, HPCAL1, IKBIP, RAD54B, PABPN1, GSDME, ARPC5, CLDN16, PARP4, APP, MTRNR2L6, DBNDD1, PRSS22,
CPA4, H2AC7, ERCC5, MIR4516, PSMD12, N4BP2L2, NEK2, CTSB, PFN1P2, AKAP10, PHLDB1, FOXP2, GOLGA6L9, RBM17, MED6, DSEL, MCOLN1, APC, PARL, AGFG1, ANKRD33, CLYBL, NELFB, EIF3J, RBM15B,
FKTN, PPIAL4F, FAT4, MRTFA, PIGT, FAM50B, KCNT2, PI3, PPP3R1, HMGN3, DUSP3, C1S, CEP135, AURKB, PSMB7, MARF1, ICA1L, CHST2, PARD6B, CCRL2, COA1, LINC00261, LRRC49, MYH11, H1-2,
NDRG1, RHOQ, NUFIP2, FGFR4, IRS4, MIS12, MRPL12, PTMS, GIT2, CCNF, MIR203A, CD74, CASTOR1, RBMS1, PCNX3, MPV17, AP1S3, FAF2, NRM, PLD1, KCNH6, RAD17, MPZL1, ALDH1A3, LGALSL,
H4C14, HERPUD2, ATP1B2, FNDC1, GEMIN7, JPH1, RB1, PRKAR2B, EZH2, ATP9A, DNAJC5B, PTN, MIR4522, RFC1, CD33, MLH1, PHTF1, MRPL46, E2F6, MRPL10, ABRACL, INO80C, PTPN23, PTRHD1, FAM226B,
EMC4, ALDH1A1, ADD2, MT1E, PRPF8, PPP1R3E, CAPN6, FBLL1, LOC400655, MIR4678, RAD23B, MRPL33, GRHL1, CREBZF, EYA1, GIPC3, CIC, PPIA, MIR4740, CLDN12, NPHP3-AS1, CCM2, MIR3199-1, MAMLD1, DRAM2,
GOSR2, CTHRC1, CSTB, IP6K2, HSPA14, MARS2, DEXI, LOC339807, H3C4, RERG, CTF1, DNAH12, RAD54L, CCDC180, AIRIM, GOT2, AP3S1, ATP1A1-AS1, ECEL1P2, ETV3, NBPF10, RAB32, ABCB8, CHKA, NDUFB4,
GALNT18, BCL9, AKT1S1, KCTD2, MTRFR, IFT25, GATA2, MARCHF6, LINC00421, COMMD2, CLIP2, LINC00265, COX11, MT2A, LOC286367, PLXNA2, IGSF9, GSTM4, AP5Z1, HEY2, CSNK2A1, RBM22, OAZ1, IDI2-AS1, CBLN1,
PFDN1, GOLGA8A, FSD1L, CTNND1, B3GNT8, NEFM, COL4A5, AMOTL1, LRP1B, R3HCC1L, CTDSP1, ANO10, ATP5PD, MRPS31, RAB33A, HDHD5-AS1, ORMDL1, HOXA9, ATP6V0D1, MTCH1, CNNM2, MED13L, MINDY3, ATP5F1A, PHOSPHO2-KLHL23,
KRT18, H2AC8, ASB13, DLEU7, FAM111A, PNKP, PFAS, ACSL6, B3GNT3, CYTH4, LRRIQ3, BIRC3, MAGEA12, RIC8A, LAMC2, CITED2, RNF175, PLEKHB2, LRRC14, ESRRA, FTH1P3, RASA2, NDUFS2, ARPIN, GOLIM4,
LYZ, PLPP7, FOXC1, BTBD3, GPNMB, RILP, IFI44, NDUFS4, AP2A1, CYP4F11, KCNK17, EIF2S2, NCR1, NDUFS5, SHFL, ALG13, MIR423, ANKRD49, LDLRAP1, ATP6V1G2, EXOC7, RIPPLY3, MINPP1, AICDA, INHBB,
MAP2K2, AURKC, ARMC10, RABAC1, DCAF8, RBM23, CALD1, DCUN1D5, MIR425, LOC642846, MRPL45, COMMD3-BMI1, GJC2, LAS1L, NME1-NME2, EXOC8, ADCY1, ELK3, GAMT, GYG1, CMTM6, DOCK11, RBFOX1, LOC100131496, CC2D1B,
CASS4, RIC1, RBBP7, KANSL1L, GCNT2, CCDC14, PTS, ASCC1, GATA1, MIR17, MAPRE1, BLCAP, LYL1, MPPE1, CBARP, RAB24, RNF138P1, PSMG2, CRYZ, RNFT1, ERF, KIF13A, INPP4A, GSK3B, ITPK1-AS1,
FAM174C, CCDC157, PDZD7, GLUD1, DSCC1, APPL1, ACSL1, DGAT1, CAPN2, PRDM10, PISD, MRPL20, ERLIN1, NPPC, PPP2R5B, PIGK, NKX2-5, MIR3148, ALKBH4, MGAT3, DNAAF8, PIN1, DNAJC7, MAP3K1, OSBPL11,
CHD3, LOC100506178, CCDC28B, CPSF6, ECD, ANKRD42, ZFTA, FER, ANKRD13C, CD9, APOC1, PAPOLA, LOXL2, HOXA11, ACTL10, CCDC71L, KDM2B, CDC23, POFUT4, POLK, NAA38, COPE, POLR2I, GLIPR1L1, PRR20E,
MAP10, KDSR, LRGUK, MRPS15, MAN2B1, RNPEP, CDS2, IKZF1, CYB561, FUZ, ANKRD24, DHDDS, ERCC3, PHF23, CRK, FAAH, POU2F1, ARID4B, MEGF9, GRK3, RPF2, IDNK, INF2, CERS5, REEP4,
ETFB, ANLN, TMEM273, ANKIB1, BMAL2, GALNT9, IRF2, GOLGA8EP, PEAK1, MIR4526, FNIP2, MXRA8, PRKAB1, C10orf67, RCBTB1, LCN2, CDYL2, ACHE, ANKRD18DP, CCSAP, GPHRB, HORMAD2, RNF213, NOM1, PIGL,
OSGIN2, CSTF2T, AR, OSCP1, MGME1, ASPHD1, NETO2, KBTBD11, CELF3, ANTXR1, FBXO42, EFNB2, DENND1C, PLXND1, DRC9, ARSG, ERRFI1, C1orf226, NMB, DCDC1, HSPA13, PSAP, MPST, ATAD5, HYPK,
CHSY1, LRRFIP2, FCHSD1, MRPL30, PODNL1, CERS4, REXO1, LGR5, HAVCR2, FKRP, LOC440173, A2M, EPC2, RBP7, NFKBID, HNRNPA0, ARHGEF9, MRPL14, EXOC3L1, MYL9, DOK7, CERCAM, LPCAT4, MTAP, PTGES3,
FCGR2C, CENPB, PLEKHA7, ANO3, DECR2, CLK2, GRIN2D, AMN, NDST2, PRDM14, BCAS2, NANP, DECR1, ARMC5, BMP1, CMTM8, ERAP1, NUDT2, APOBEC3G, IPO4, HYOU1, NFXL1, KCNN2, GOLGA6C, CCT6A3P,
CYLD, HIGD2A, CENPW, HRH3, MESP2, LACC1, ADAP1, MIR106A, FAM204A, CDK18, ALG10B, PRKAR1B, HCFC1, CORO1B, DHRS2, RAB38, CNOT1, MGAT5B, KCNJ8, COX16, DRC10, HBEGF, CHCHD3, NUP43, AHR,
NBAS, INSRR, PBX1, AXDND1, PGS1, FADS1, GPR132, PSMD7, BCAS3, LOC100272217, GP1BB, CCDC47, NCF1C, LIME1, C2CD4D, PAPOLG, DCBLD2, MTSS1, PDS5A, PLA2G10, GPR137B, ELAPOR2, CHORDC1, MIR4785, IL12RB1,
RAB3A, CENPI, BDKRB1, NDUFAF7, C3orf38, CLN8, ENPP2, FKBP15, HMGN1, AIP, MRPL53, DHFR2, GNPDA1, CDKL3, CNTROB, MAGOH, YJU2, MMGT1, GALNT7, CSMD1, PTBP3, HNRNPF, NARF, IER3IP1, NXT2,
CBFB, CFAP221, KHDRBS3, ANAPC2, PCGF6, CBLB, CCDC74B, ABCA5, HTRA1, BCL11B, HSD17B1, FBXL5, GLIPR1L2, HPSE, GK5, FAM171A2, PTPN4, ELMO1, PSMA6, LRIG3, IRAG2, IGSF3, MGMT, DIAPH1, FCGRT,
HAUS8, PPP1R37, ABHD17B, DCUN1D3, POLG, HAS2, DMXL2, GALNT4, PDGFC, P2RX7, NRXN1, RMND5A, KLHL3, HERC1, BRK1, GNAZ, BLTP2, MIR4665, CCDC77, RIMBP3, PACS1, MTSS2, PDLIM2, RGP1, CRISPLD2,
LINC01816, ILF2, GPATCH4, GTF2E1, RNF224, PTPRN2, FUBP3, GYPE, RAB12, FBN1, BRPF1, GTF2H2C, GIMAP5, EIF2AK4, MYPN, MAP7D1, LRRC8C-DT, GALNT11, ASB7, PDLIM7, LOC100507156, GOLGA8F, LPAR4, NBEA, PIAS2,
PEF1, HYCC1, AKAP7, MIMS2, KRIT1, CREM, RIBC2, PBRM1, ADAMTS9-AS2, LRIF1, ARMCX6, EEIG1, FBRSL1, LOC284023, MYD88, FLJ36777, MFAP4, NIM1K, COMMD6, NUP62CL, KREMEN2, PXDC1, MIR200C, HOXB7, GADD45G,
ANXA2R, PBLD, C8orf76, BAIAP2, LYSMD4, GLT8D2, ABL1, PNPLA3, CRIP3, AZI2, MIR4461, CTSS, B4GALT7, EGLN3, RFPL3, LOC100507373, FASTKD1, FBXO28, MIR1538, PNPLA2, POFUT3, PHLPP1, KDM6B, KLHL10, LENG9,
EPS8L1, MESTIT1, FOXM1, PLK4, ATP5MC1, PBX3, PSME3IP1, C8orf44, HIF1A, PCYT1A, KNTC1, SLC49A3, KIF1B, EPHA1, FAM221B, LPXN, PCED1B, EVI5L, DCAF12, MADD, MIR4736, MIR4674, MRPL11, FBXO17, RFPL4B,
MLXIPL, ANKRD19P, HSPA8, PLSCR1, ORC4, QRFPR, GLG1, CCDC74A, RNF139, NDFIP2, HOXC11, DNPEP, PLEKHF1, EMBP1, HSF4, ITGA1, EBP, NHLH2, HAPLN1, AGO3, LINC02897, KTI12, KLHL17, RHOF, AKR1C2,
DNAJC18, DCLRE1A, METTL1, ELP4, CDH8, CLEC1A, KLHL21, FBXO33, MTERF3, CCDC146, MYSM1, CRYM, ATP5IF1, CENPQ, PDE10A, UTP4, PALB2, DPH5, DGCR8, NR1D1, ALDH7A1, KCNJ12, DHX30, NCF1B, ADAMTSL3,
MED13, PHC1, ABCA1, C10orf95, RITA1, PAFAH1B1, JRKL, CIP2A, MAML2, L3MBTL3, NEDD1, CARD8, RUSF1, BORCS5, ODF2, LOC91450, FRZB, HPN, PRKCD, FIGNL1, CARMIL2, DANCR, CPSF3, FAM47E, APLN,
ACAA1, BRD7, LIAT1, CDK11B, CCND3, GPHN, DLX1, H2AC15, PIN4, DISP2, APOL6, JAK2, IQCK, R3HDM4, CKAP5, EIF4EBP3, GNG8, VMA22, LHFPL2, PDHX, NOP16, MED23, RIPPLY2, NMU, ACADM,
RDM1, ADAMTS9, PRPSAP2, DUT, CHRM3, KLHL4, BBOF1, MBNL3, GTF2H2C_2, POU5F1B, DIXDC1, NMT1, MIR4784, CRAT, COX8A, GPN1, NRN1L, LANCL1, CDC37L1, POU6F1, EVA1C, PAQR3, RANGAP1, RAB8A, PLPPR3,
RNF149, TMEM268, ARHGEF17, MVD, ACSF3, KIFC2, FAM43A, IFI27L1, JUN, ACOT1, GDF9, MYL4, ASB5, ABCA8, FAM241B, HOGA1, GPCPD1, CLTCL1, KCNJ5-AS1, NGRN, PSMD11, BCL3, FGFR2, POLR3E, CPAP,
ANGPTL6, DNAJB14, ATP6V0B, RASAL1, EXOC1, EXTL1, MID2, CDON, RCSD1, ANKRD26P3, PCOLCE2, NEK7, POU3F2, CHRAC1, PANK3, FZD5, DDX11L10, PTPN18, MIR1184-2, MSRB1, KDM6A, LBH, BEND4, MRS2, CCDC82,
PPP6R1, GRAMD2A, FAM117B, MARVELD1, GCHFR, PPP4R1, CGB7, MIR23AHG, QPRT, MAB21L1, AP1M1, POLR2J3, LOC652276, GRPEL2, LOC100287042, CDKN2D, INPPL1, LINC02878, CRELD1, MS4A7, EHD4, FLVCR1, ZNG1A, LRCH2, RBX1,
POLD2, MATR3, HTR1B, KRTCAP3, GALNT5, H6PD, MAGEF1, CDK20, NDUFA5, GPT, GLMN, ITGB7, DEGS2, NAV1, CCDC89, FLYWCH1, BTF3L4, NUP37, PDAP1, DUX4L6, AKR1C1, GNGT2, APIP, QTRT2, CALCOCO2,
DPF2, NPM3, FUCA2, CCDC32, AGAP11, MVK, HDAC8, B3GAT1, NLGN1, OVCA2, POLE3, MTHFS, PTRH2, KHNYN, PITPNC1, FUT8, MAGEL2, HSPBAP1, EIF2B1, XTBD1, HNRNPLL, MYT1, KIAA0825, MVP, MANF,
RNF212, INTS6, METTL13, PUDP, PIK3CG, MIR658, MSANTD3, RNF103-CHMP3, HCRTR2, MAF, ERP29, MFAP3, MCM6, NFYA, KLF9, AP1S1, ANAPC15, PPIAL4D, LINC00472, MOB1A, PTP4A2, HAS3, ELAC1, ID2, CDCA4,
BAZ2B, HS6ST3, MFSD8, AEN, IKBKE, RFK, PDIA6, LOC440600, PCDHA12, COL25A1, BAHD1, CEPT1, LOC100507053, MFSD12, COMMD10, OFD1, CA3, LMTK3, HES6, FGFR1, RECQL4, MAN2A2, CADM1, MAFG, DNAJC9-AS1,
LUZP6, ANO8, ARAP1, POLM, ARL11, FXYD6-FXYD2, MIR3926-2, HRC, MARCHF4, MIR4761, MRPL9, MBOAT7, OSMR, FUT4, FASTK, PKDCC, FKBP14, BMP4, CCDC85A, BBS7, CNTN4, BDKRB2, NKX1-2, LHFPL1, PIGH,
MIR3180-2, KCTD20, FAM3C, RNF135, PIR-FIGF, ABHD14B, LOC100133315, ARGLU1, FKBPL, MIR30A, CMTR1, ADAM19, RAB6B, OPTN, ARHGDIA, HAGHL, EEF1G, IRX1, KRABD3, HINT2, DPY19L1, CDC45, RLIM, MAPK3, CHMP3,
MIR18B, GPR26, MOSPD2, JTB, LRRTM3, C9orf50, GSTP1, PDE12, PTENP1, DDX5, DDX23, LNX1, ARFGEF3, MIER2, IRF9, MCUB, ADM, AMACR, ASNS, MRRF, CMTM4, BTBD10, MFGE8, PELO, RNF103,
CCT6A, MCFD2, COXFA4, MIR4664, MIR199A1, LY6H, GH2, MIR1908, PDCD1LG2, RELL1, EPOP, HES5, MED19, LMNB1, ITM2A, ERCC6, KLK4, LARP7, LRRTM4, DHRS1, MAP3K9, KRT16, F8A1, COG2, LINC01963,
CASP7, PRICKLE1, HDAC4, TOP6BL, FMNL1, H2BC17, FGF7P6, DRG2, LIG4, LOC644145, EMC10, MROH8, ARRDC1, IL20RA, FXN, CD19, EEF1AKMT3, IFI44L, MORC2, PITPNM1, TENT4A, CD37, NRK, ACTR1A, PPRC1,
CSNK1G3, ACAD11, MOCS1, LYRM4, EFS, HEPH, ANKRD34B, CCNDBP1, MREG, PGRMC2, MIR3153, DCPS, ETFRF1, P3H3, MYG1, COMMD8, PDHA1, ASTE1, NCOR1, RBM8A, NOMO2, B3GNT9, FANCD2, HEPN1, POMC,
FSTL1, PSMD5, HES4, ADAT2, RNF180, MRPS25, POU2AF3, MRPL54, DNAJC1, JADE3, MICAL3, EBNA1BP2, ADPGK, PEX16, NCMAP, LRRC8B, GOLGA8G, DBR1, IL6, RFWD3, PUM3, HDX, PRMT9, MIR137, GPATCH2,
RMRP, DPH6, PRDM5, LGALS9B, MIR3179-1, GABRE, PCDH20, ARPP19, LOC729970, CADM3, MALT1, CDV3, KDM4C, LBR, BAZ1B, RIMS3, COL2A1, MID1IP1, LOC440700, NMRK2, RBL2, ERICH6, PLOD2, AHNAK2, CUEDC1,
DRAXIN, MKNK2, METTL5, POR, H2AC4, CAMKK1, NUDT19, ITSN1, GCAT, NUPR1, ANG, ABHD15, GAB2, LOC646903, CYP7B1, FBXW9, MIR4638, KCNC1, ANKZF1, DYNC1I1, CT62, PLA2G4F, LNPK, ELMO3, POLRMT,
C19orf81, D2HGDH, NBPF15, AMIGO2, CDKN1A, MIGA2, HGFAC, MIER3, PPP3CC, OGFOD2, MAGI3, BRAT1, GTF2IP1, TRMO, DYNLL1, GRAPL, CKMT2, IL17RA, RBBP5, ACTRT3, LRRC52, MTERF1, LMAN2, CXADRP2, CARD11,
HERC3, PRSS8, MYO18B, RASD1, CNIH1, HADHA, CDK9, PPP1R16B, GPATCH1, BPNT1, DNM3, CYP1A1, CBR4, KIAA1191, ATG7, COLEC11, PKP3, NDST3, B3GNT1, HMGB3, GABRB2, B3GNT4, PCGF2, MTIF3, ARMCX3,
LMBR1L, BPIFB2, EPB41L5, PGM1, PIK3R3, GID8, BICD1, MARK2, LOC148413, MINDY2, HPS5, PRCD, ARMC7, NSL1, APH1B, ATXN1, LAP3, RBM26-AS1, CEBPZ, MT1X, KLK13, IRAK1, RBBP9, NFE2, CENPS,
ANK2, MAVS, AMBP, POP7, RAVER2, LEPROTL1, IREB2, HSF2BP, B4GALT6, PPM1B, ARVCF, MYH10, ITPR2, HAUS2, HECW1, NDFIP1, FOSL1, OSTM1, PHF10, PPP1R12B, MRFAP1L1, BRIP1, MIR4521, MMRN2, MOB2,
CCDC170, FAXDC2, ANKRD13C-DT, AGTRAP, PPTC7, ATP6AP2, ME2, CXCL3, CATSPERE, DLGAP5, INTS4, COG4, CD109, MED28, MYBL1, AQP3, CSTF3, FLJ36000, CCDC121, POLE2, DPP8, GGACT, RABGAP1L, ENTREP3, CASP8,
H2AC19, CIT, CCT7, CAVIN1, ASB9P1, HBA1, H2BC14, RAF1, CT55, GLTP, LOC401052, PDE6D, PPP1R12C, EFCAB13, DHPS, MYO1G, RAB5A, TRAPPC14, MIR3652, GLIPR1, MED10, KLHL24, LYRM1, B3GALT6, HESX1,
DUS1L, HSPG2, MLLT1, MAP9, ARID3B, LOC100506469, PWWP2B, OR2L13, DGCR6L, SLC9A3-OT1, PA2G4, RASSF9, MGC2889, PDE8A, LRWD1, CLTC, MIGA1, LAT, ATCAY, LOC653653, CTNNBIP1, PDZD4, PRAF2, PET117, MIR620,
KAT5, C9orf43, PTPRS, GART, FANCM, MYH7B, HERC4, ANKHD1-EIF4EBP3, HELB, EOLA1, PHKB, CEP57L1, HSDL2, MSL2, INTS11, ATP11A, FES, NKRF, CDC27, AARD, LAMTOR2, CYTH2, ANKRD55, PGAM4, FKBP9,
LMO4, CHST14, EIF5A, DIP2C, H2AB3, ANKRD1, FRMD8, RIMS1, CASKIN1, GNAS, GDI1, CYP11A1, ASIC4, ANKRD44, ICMT, ID4, PTCD2, RHPN2, BAMBI, GRM3, DDX60L, RNPEPL1, NRDE2, C14orf39, PHF20L1,
MEGF6, RHBG, KCNB2, DUX4L4, LOC440895, PTGER4, M1AP, DLG5, HEATR1, NUDT4B, CHN2, PMAIP1, ANK3, FDFT1, ALDH3B1, MYH16, COPS8, GTF2H1, C10orf88, GPR161, LACTB2, MRPL3, CENPS-CORT, AJAP1, ABCC6P2,
PLA2G3, MIR155HG, ABCB6, ARX, FZD6, PWP2, APEX2, MOCOS, RNF128, CWF19L2, CCDC40, FBXW11, APEX1, CFAP410, CCDC191, AZGP1P1, LRSAM1, LSMEM1, CCDC66, IQGAP3, PIGU, PPP1R8, ANKRD18A, FCER2, PAGE5,
NPC2, RBCK1, MTPAP, NCAPG2, ACBD7, MRPS24, CEP57, C12orf57, CEP85L, NPL, BACH2, JPH4, LTO1, CACNB1, NSUN5P2, CRTC2, ABCD3, RBMX, CYB561A3, C9orf78, KLF11, EPHA2, RAB14, OXSM, PRXL2B,
KIFBP, ARAP2, GOLGA8CP, CD320, MED24, FAM168A, CLDN19, DDX19B, HCN1, AP3D1, MALAT1, KIF17, ISCA2, GPD1L, RAPGEFL1, RAVER1, PRR12, FAHD1, MTDH, NUDT1, NMRAL2P, NIP7, DTX1, MRPL57, MNT,
LRFN2, CDNF, POT1, EBF2, PURG, GM2A, PEX11A, C11orf58, DELE1, DNAJB5, CA5A, ILF3, CACTIN-AS1, BMS1P4, NAXD, PIGN, LDHB, AHI1, CFDP1, ACSS2, CD80, BTK, EIF5, PLA2G15, DOLPP1,
PMS2P5, BANK1, CHST10, RGCC, CDH13, NRG3, DBI, RNF166, LOC154761, RHOU, CEP152, WASHC2A, NKX2-8, GDF11, ITGA2B, MAFB, CGRRF1, ZNG1F, CCDC174, DHRS4-AS1, HOXB5, NDUFAB1, FLJ45079, MRPL44, BLOC1S2,
ADAMTS4, PATJ, FADD, ARHGEF5, DNAJA1, LMF2, ATP12A, KLHL35, NEFH, MIR4479, FAM13B, DLC1, NIPSNAP3B, IL11RA, COX14, METTL14, NSDHL, H2AB2, FUT2, RHBDD2, IFTAP, HSPA9, LY6S-AS1, JAK1, SINHCAF,
IMP3, FAM89A, FAM219A, LOC100506990, ACOX3, DUSP6, ANKLE2, AKR1B15, EVL, CENPT, ALYREF, QRICH1, ELAVL1, ARHGAP39, CHCHD10, MEI1, FLJ33534, MEG3, GLCE, FAM8A1, LIMS1, FZD8, TCIM, NKX3-2, MTRR,
ANKRD26, PAX8, PSME3, FRAS1, MVB12A, PKD1, CDKL2, FSBP, GABRB1, CCDC142, MTHFD2, CDO1, RNF2, PCGF5, POU3F3, PTX3, LOC728392, RBFOX2, AAMDC, SNU13, BTF3, EXOC3L4, PVRIG, FCHSD2, CRB3,
CCAR1, RECQL, DDX3X, RHOC, MIR4280, AREG, MRPS18A, ASNSD1, LOC100630923, MIR670, MAP4K1, HIF3A, CENPN, CORO6, QRSL1, RABEPK, AZIN1, PIGC, OAT, NOL7, PARM1, ANKS6, NSUN6, ALKBH1, PPP1R9B,
CSRNP2, FBXO5, PIAS3, NCALD, BBC3, KIF18B, MIR3687-1, KIF3B, ITGA3, HPS1, GPX7, PAN2, PPP1R26, COPG2, GRSF1, ANAPC10, DCLK2, EPHB4, NDUFV2, GOLPH3, FASTKD3, AGTPBP1, IL2RB, CYP2U1, LZTFL1,
CISD3, LYPD1, DDX11L2, MPRIP, FANCA, HS3ST3B1, LOC100287944, REX1BD, RAB3GAP2, EPOR, LOC256880, PPIL3, DBIL5P, LOC441601, FAM120C, MIR638, MPHOSPH6, PRMT5, MAML1, HEXB, GOLM2, DDT, CYP4V2, PIGA, GYPC,
RAD18, RER1, RBM18, CCT8, PEX2, MACROD2, MIR1227, JKAMP, DLST, CAPRIN1, LIMK1, RALGPS1, AUH, NRSN2, ATP6V1C1, MIRLET7I, IRF6, ANP32B, FBXO9, LOC151174, MIR346, NSMCE4A, NUP210, ABCC10, KIF1A,
CSAG1, ALDH9A1, PDE5A, KLRC3, COL14A1, PPIG, RNASE4, PLA2G4A, RCC2, POP5, ARPIN-AP3S2, APOB, LMO1, MIR4466, MIR367, ALKAL1, GEMIN8P4, HERC2, LRRTM2, PSMB6, PPM1D, RMDN1, GPR180, GPR162, NT5DC2,
NTRK2, MIR451B, PIM1, NUP214, CHST15, COX6B1, NFIC, C4orf33, POLE4, MIR759, IFT80, EFCAB6, NOL11, NEU3, APOL2, LGALS3BP, ZFTRAF1, CCDC22, MIR4453, GAPDHS, JOSD2, PRODH, VIRMA, POM121C, NRG1,
IRF8, CIZ1, RTL6, SACK1F, IQCN, GJD2, HSPA1L, PAH, CFLAR-AS1, MRM1, AKR1B10, ANKRD36BP2, HINFP, DNAJC15, HSD17B10, CTAGE7P, COL27A1, GPRIN1, BOLA1, PIK3CD-AS1, DOCK1, MAP1A, GRB14, SGF29, KLHL42,
PCDH12, IL7R, PPIL1, CATSPERG, KLHL20, RBM4B, FZD9, MCMBP, ACTN1, PDXDC2P-NPIPB14P, DGKE, CD52, FAM110D, AFDN-DT, GNG2, RDH13, ATP6V0C, LAGE3, MTMR10, PIEZO1, HERC6, EMID1, LUM, FXR1, DBF4,
PDGFRL, H2BC21, MIR4647, EEF1AKMT1, EPCAM, ARL13B, FKBP10, HNRNPD, RLF, FAM201A, PCDHA7, HSBP1, CHAC1, MFSD1, HCLS1, JMJD4, ARID1B, LMTK1, MIR1260B, C20orf144, PDCD2, PI4K2B, GFI1, MOK, HAUS5,
NUMBL, GHDC, POLD3, RAB25, ARIH2OS, ARHGAP8, BAG5, COX7B, PALS1, LOC100126784, TENT2, EFEMP2, LOC643770, EIF4H, PPP1R9A, LIN9, MIR3939, ARHGEF18, FAM24B-CUZD1, KBTBD3, CACNB2, CRAMP1, SLC49A4, PARD6A, INTS4P2,
DMC1, ENTPD6, FOXQ1, AFF2, APH1A, G0S2, MAP1S, APBA3, PLEKHA3, LRRC8C, ANGPTL5, MPP1, FAM226A, ASPDH, MIR215, POMT2, DBN1, CTBS, RAB21, GMEB1, MZF1, ACTMAP, OAS3, H2BC13, DNAJC21,
BSPRY, ELAC2, C5orf15, PXK, ASB16-AS1, MRPS6, GTSF1, IGF2BP1, NDRG4, RBAK-RBAKDN, PLEKHB1, GABPB1-IT1, GPRIN3, C6orf132, CDK4, GMIP, CHMP1B, PTPN13, IQCE, HRH1, LINC00240, JMJD6, CASD1, FGF22, KLF10,
OTX1, MORN4, PDIA3P1, AQR, MOGAT2, NPAS3, NUP155, ARL17A, LAD1, LOC389247, REPS2, HIVEP3, H2BC1, AMTN, CXCL2, MTIF2, GPC1, MEIOB, AQP7P3, CSNK1D, KLHL11, GRM8, BZW2, DYRK3, NATD1,
LOC440434, DIO1, MARS1, EPHX2, PID1, PCLAF, CYBB, INKA1, IDI1, AVEN, AKAP9, GPC5, LPGAT1, RFC2, DHRS4L1, NMNAT2, ACSS3, C1orf56, NPC1, LIN37, MYH14, OARD1, ARF1, NSF, ENTPD7,
CFAP206, NUP58, NFAT5, C5AR2, EFHD1, GMPR, CD24, MFSD11, KNCN, HIBADH, CNPPD1, FCRLB, DEPDC7, FRAT2, CRABP1, PAXBP1, ANPEP, CCDC25, MRTO4, MSLN, ACVRL1, PLCXD2, MORN2, REXO1L2P, CYBRD1,
CWC15, MIR4741, MRPS33, FAM53A, E2F2, MIR941-3, ARHGEF16, MTHFD2L, CLIP1, PAOX, SLC71A1, GNPDA2, GDPD4, LOC728739, BCL2L11, P2RY10, DDX60, FRAT1, KCNH2, HECW2, LARGE1, DENND1B, PLEKHA1, DMTF1, HNF1A,
DRC4, CGGBP1, KIAA1586, FAM120A2P, MIR4787, PSMG3, ENTREP1, ADK, TASOR, BLOC1S1, RFPL2, PI4KA, FAM184A, RAC2, ITGB5, ATG4D, AP1G2, APOE, PPP2CA, FBXO22, MIB1, ARL16, MTO1, G2E3, RIN2,
DRAM1, PDP1, ANKRD20A8P, ERP44, LBX2, MIR223, IKZF2, NOTUM, PPHLN1, DUSP7, GSPT2, IDH1, EAF2, FAM66D, RAB2B, QPCTL, ANGPTL2, GADD45B, DCTN3, INTS6L, PDLIM3, MIR1225, ACKR3, LOC100288846, P2RY1,
OLFM2, EIF2B2, DSC2, JUND, RBMY1E, RFNG, GSTZ1, RBM11, KCTD3, CD22, LOC730668, C1QBP, CCDC126, OR4F29, ECPAS, COL22A1, PPIC, RBMY1D, OSCAR, ADM2, FOXA1, LOC100379224, MIR567, PDLIM4, LIMA1,
H2AC18, BAGE, RGL2, CDC34, GLRX5, IRAK1BP1, MED17, NDUFB1, DCBLD1, MCRS1, FUT9, MIR3188, CPSF1, GTPBP2, BTN3A3, BTAF1, NAA25, ORC1, MIR182, NTF3, GAS2L3, C1GALT1, CYYR1, DISC1, DTL,
IRF2BP1, TMEM94, NRDC, FLAD1, RBM3, ABLIM3, HSPA7, BHLHE40, NTPCR, TMEM131L, LOC286190, GLB1, DDX46, JADE2, CTU2, KPNA2, MYO9B, CD164L2, IFT20, CHLSN, ANKRD20A1, ARF4, FAM13A, RASIP1, CLDN4,
GSTM3, DMGDH, ARPC1B, CDT1, RAB18, CHRNB4, RNF19A, PIR, KIF5B, ADGRA3, PRPF31, NHSL1-AS1, EXOC6B, DROSHA, PCDHA4, MAF1, PGBD2, GBA2, PHF2, CCNB2, BCL7C, HLTF, BCR, PLOD1, PRH1-PRR4,
CDCA7, ARV1, CHFR, CADPS, GALNT6, CLVS2, CA6, CHKB-CPT1B, CADM2, GPD2, NDST4, NANOS1, PRSS21, AAGAB, TENT5C, FAM234A, OSTC, CDCA3, H2BC10, HSPA5, CDIP1, MDM4, CDC42, IDE, AKAP5,
MAP3K11, BFAR, NUFIP1, APOA1, LINC00482, ABCB10, C12orf60, NEDD4L, PTPMT1, GOLPH3L, CKLF-CMTM1, PCSK2, PPCDC, NTMT1, MIR4519, CEP41, NHP2, ATXN7L2, PHOX2B, GBA1LP, G3BP1, MIR99AHG, PHIP, ADHFE1, PGD,
BCL2L10, AAK1, ARHGAP24, KNOP1, BOD1, CBY1, PPP1R13L, DCTN4, H1-1, PRIMA1, DTD1, RNF10, DLEU2, CD2BP2, FLJ44511, DNAJB9, HBQ1, RPAIN, KIF22, LIPT2, ACO2, MRPL18, DHRS7B, ATP5MC3, BCDIN3D,
HSPA6, FLNA, C1orf159, LPP, GIPC1, NAP1L4, EXD2, EPHA4, PITPNA, ARMC8, PNPLA6, HSF2, RNF182, MFAP1, DGCR5, EIF5B, BATF2, FARP2, HMGB1, MTMR2, CSE1L, ACAA2, POC1B-GALNT4, GMPS, MAGEB2,
PCIF1, EGR3, MAD2L1BP, P2RX5, KLHDC8B, RAB35, FBXO27, PNMA6A, ACLY, LAMP1, ATAD3A, CCNJ, ATP8A1, OR4F16, ARRDC4, PSPH, LAMB3, CFAP300, PITHD1, PAXBP1-AS1, PCYOX1, GATC, ATP5PO, CHCHD6, CREB1,
ORAI1, GATA6, P2RX2, EARS2, PPM1L, LINC02817, CHKB, PUS3, PBDC1, FBXL17, KIAA1614, C2orf80, NDUFS1, C3orf70, ANXA2, MEPCE, KMT2C, MUTYH, FARSA, C6orf89, COP1, FHIP2B, BCL7B, DNAJC30, ATXN1L,
DHX58, PTMA, EML3, RCOR2, FAM120A, PROCR, CC2D1A, PAQR9, PTGER3, MIR3197, KCNH5, ENOX1, KLF1, CWC25, CCSER1, C1orf21, NAGS, CPLX2, BMI1, KIF24, KIF23, MIB2, NELFCD, MIX23, LANCL3,
GOLGA8DP, GORAB, CNPY4, MDH1B, NTRK1, ILK, PIWIL4, CDK16, LOC100506023, PPOX, FOXO1, LUC7L, ERICH1, CCNT1, MAP3K3, EPHA10, ABCA17P, PABPC1, C11orf68, OS9, PIGS, ARMC3, ADAM17, C19orf33, ERC1,
PNMA8A, GJB1, PTPRCAP, GPRC5C, ACAT1, ABO, COBL, PUS7, ORC5, PHB2, FAM133A, APOC1P1, CCT6A2P, MEX3C, RASL11B, BEST4, CALCA, IFITM2, ARMC6, CD59, PHF8, ISOC2, EXOSC6, RB1CC1, KIF11,
GALC, MIR4437, PPP6R3, CACNA1H, ERLIN2, ROCK1, CELF1, ERV3-1, DDI2, KDF1, MIR4279, MIR9-2, ACTA2, ARL2, MIR345, EDARADD, CHN1, ADARB1, GARS1, GNPNAT1, LYPD6, MIR34C, FMNL3, DZIP1L, PCNX2,
PRPSAP1, PITPNB, LINC00526, CNTFR, C9orf72, MYEF2, GNAI3, DDX31, OSR1, RGPD6, MRPL22, CYB5R4, MTF1, MIR4738, RABL3, LIN7C, ANAPC4, PDK3, MIR194-1, MIR3689F, COX5A, GOPC, METRNL, MLLT6, YJU2B,
CLDND2, POLR2A, LPP-AS2, CASC15, CHURC1-FNTB, LITAF, LINC02908, ACTL6A, PIGO, NDE1, KLHL9, FAM110B, OPA3, NDUFA1, LPAR3, AP4B1, NDUFV1, LOC728752, H2BC20P, GPR37L1, CMC1, MAD2L1, MIR99B, ANKRD13B, PURA,
PCDH1, IFT140, PRR13, RBPJ, CPS1, MIR100, BORCS6, RFC3, FNBP1, DAAM2, MUM1, NHSL2, PSMA3, PYGL, CUX2, FAT1, LRRC59, CHPF, CCNL1, GSTM1, MIR145, BRINP3, OGFOD1, CHMP6, LRRCC1
